Organism: Mus musculus
Source: MSigDB 2026.2.Mm, Mammalian Phenotype Ontology

Members (9):
Gdnf, Ascl1, Gfra1, Ret, Ece1, Sall4, Edn3, Ednrb, Ihh

Gene set: MP_ABSENT_ENTERIC_NEURONS
absence of the neurons that innervate the esophagus, stomach, small and large bowel
Exact source: MP:0001048
